GO term: bis(5'-adenosyl)-triphosphatase activity
Species: Canis lupus familiaris
Database: Gene Ontology annotations
Description: Catalysis of the reaction: P(1),P(3)-bis(5'-adenosyl) triphosphate + H2O = ADP + AMP + 2 H+.
Identifier: GO:0047710
Parent terms: is a pyrophosphatase activity
Aspect: molecular function
Evidence codes: IBA biological aspect of ancestor; IEA electronic annotation

Genes annotated directly (2):
- ENPP4 (ectonucleotide pyrophosphatase/phosphodiesterase 4): enables, IEA; IBA
- FHIT (fragile histidine triad diadenosine triphosphatase): enables, IEA
